Organism: Caenorhabditis elegans
Source: WormEnrichr library GO Biological Process AutoRIF
Set type: genes linked to the term through PubMed papers that mention both

Genes (87):
lgg-1, ubc-20, gpa-5, gcy-36, tald-1, mec-4, tiar-2, deg-1, alh-6, egl-1, acdh-1, nhr-23, mef-2, npr-17, gpb-2, cki-2, deg-3, hsf-1, daf-28, seb-3, ilys-3, ssu-1, daf-18, ubc-18, chn-1,
fil-2, gcy-35, nmr-2, mdf-1, srh-234, pha-4, tax-6, akt-1, cep-1, daf-10, nhr-49, lgg-2, akt-2, mgl-1, lig-4, arrd-17, gpdh-2, lev-10, acs-2, xbp-1, daf-7, gcy-31, daf-9, cki-1, nlp-24,
hlh-30, lin-35, eat-5, unc-43, ced-9, daf-16, unc-51, trak-1, avr-15, mgl-2, che-3, skn-1, daf-6, glr-1, ubc-22, tomm-7, nmr-1, nhr-1, arr-1, egl-4, age-1, mdt-15, osm-9, mdf-2, ifg-1,
gcy-33, pek-1, mpk-1, ced-13, gpd-3, mxl-3, icl-1, glp-4, sra-13, bec-1, daf-2, kgb-1

Set: cellular response to starvation (GO:0009267)
